Disease: Oligodontia-Colorectal Cancer Syndrome
Species: Rattus norvegicus
Database: Rat Genome Database disease ontology annotations
Identifier: DOID:9007387
Synonyms: ODCRCS; oligodontia-cancer predisposition syndrome; tooth agenesis-colorectal cancer syndrome
Parent terms: is a anodontia; is a syndrome; is a colorectal cancer
Evidence codes: ISO sequence orthology

Genes annotated directly (2):
- Axin2 (axin 2): ISO from CTD; ISO from OMIM; ISO from ClinVar PMID:10330403
- Ift172 (intraflagellar transport 172): ISO from ClinVar PMID:25741868
